Organism: Homo sapiens
Source: Harmonizome dataset Pathway Commons Protein-Protein Interactions
Set type: interacting protein
Association: protein-protein associations from low-throughput or high-throughput protein-protein interaction data
Measurement: association by data aggregation

Genes (514):
ABCC3, ABHD16A, ACACA, ACADVL, ACBD5, ACER3, ACO2, ACP1, ACSL3, ACSL4, ACSL5, ACSS2, ACTA2, ACTB, ACTG1, ACTG2, ACTN1, ACTN4, ADAP1, ADD1, ADD3, AGPS, AGR2, AHNAK, AIFM1,
AIMP1, AIP, AKT1, ALDH1B1, ALDOA, ALYREF, ANP32B, ANPEP, ANXA11, ANXA2, ANXA6, ANXA7, AP1B1, AP2B1, AP3D1, AP3S1, APEX1, APRT, ARAF, ARCN1, ARF1, ARF3, ARF4, ARF5, ARF6,
ARFGEF2, ARHGAP1, ARHGAP8, ARHGDIB, ARL1, ARL2, ARPC3, ARRB1, ASAH1, ASS1, ATAD3A, ATP1A1, ATP2A3, ATP6V1A, ATP6V1B2, ATP6V1C1, ATP6V1E1, ATP6V1H, AXIN1, B3GAT3, BABAM2, BAG6, BPNT1, BZW1, BZW2,
C11ORF48, C11orf58, CAB39L, CAND1, CAPG, CAPN5, CAPNS1, CAPZA1, CAPZA2, CAPZB, CASP10, CASP3, CBS, CCDC22, CD46, CD59, CD9, CDH1, CDK1, CEP170, CES2, CFL1, CFTR, CHMP2A, CHMP4B,
CKAP4, CKB, CLIC1, CLINT1, CLTA, CLTC, CLTCL1, CNN2, CNOT9, COASY, COG1, COG4, COG6, COMMD5, COPA, COPB1, COPB2, COPG1, COPG2, COPS2, COPS3, COPS4, COPS5, COPS6, COPS7A,
COPS7B, COPS8, COPZ1, CPT1A, CSE1L, CSK, CTNNB1, CTNND1, CTSB, CUL2, CUL3, CUL4A, CUTA, CYFIP1, CYTH1, CYTH2, CYTH3, DAB2, DCTN2, DDX47, DES, DIAPH1, DNAAF5, DNAJA1, DNAJB1,
DNM1L, DNM2, DRG1, DSTN, DTYMK, DUSP23, DYNC1H1, DYNC1I2, DYNC1LI2, ECPAS, EEF1G, EEF2, EFHD2, EHD1, EHD4, EIF2A, ELMO1, ELP6, ENO1, EPB41L2, EPCAM, EPS8, ERAP1, ESYT1, ETHE1,
EXOC3, EXOC4, EZR, FAM120A, FANCD2, FANCI, FAR2, FASN, FAT1, FBXO32, FCGBP, FCSK, FDFT1, FIG4, FLNA, FLNB, FLNC, FLOT2, FNTA, FNTB, FUBP1, G3BP1, G6PD, GABARAP, GAPDH,
GCN1, GDI1, GLMN, GNA11, GNAI2, GNE, GNPAT, GPA33, GPN1, GSK3B, GSTP1, HADHA, HADHB, HCLS1, HLA-A, HLA-B, HLA-H, HMGB1, HSD17B3, HSD17B4, HSDL2, HSP90AB1, HSPA1B, HSPA9, HUWE1,
IFRD1, IGKC, IL1RAPL1, IL20RA, ILF3, IPO4, IPO5, IPO7, IQGAP1, IQGAP2, IQGAP3, ITGA6, ITGB1, ITGB4, KHDRBS1, KIAA1549, KIF5B, KLC1, KLC4, KNTC1, KPNB1, KRAS, LAP3, LASP1, LBR,
LDHA, LDHB, LGALS3, LLGL2, LMNA, LRPPRC, LRRC59, LRRFIP2, LTN1, MAP2K6, MAP7, MAPK1, MAPK3, MAPK8, MARCKSL1, MINPP1, MLH1, MROH1, MS4A5, MSN, MUC13, MUC2, MVB12A, MX1, MYH11,
MYH14, MYH9, MYL12B, MYL6, MYL6B, MYO18A, MYO1B, MYO1C, MYO1E, MYO1F, MYO6, NAA15, NACA, NADSYN1, NAP1L1, NCAPG, NCF4, NCKAP1, NDFIP2, NDRG1, NDUFS8, NEDD4, NIPSNAP1, NIPSNAP2, NONO,
NPM1, NSDHL, NSF, NT5C3B, NTPCR, NUDT4, OLA1, OSBP, OXSR1, PAICS, PARP12, PARVA, PCBP1, PCMT1, PCNA, PDCD10, PDCD6, PDIA3, PDS5A, PDXK, PDZD8, PFKFB2, PFKL, PFKM, PFKP,
PGAM1, PHB1, PHGDH, PHLDB1, PIGS, PIP4K2C, PITPNB, PKM, PKN2, PLA2G4A, PLAA, PLCB3, PLCD3, PLD2, PLEC, PLEK2, PLEKHA6, PLIN3, PLLP, PLPP2, PLS1, PMS2, POTEE, PPIA, PPIB,
PPL, PPP1CA, PPP2R1A, PPP2R2A, PPP5C, PRDX1, PRKCA, PRKDC, PRPS2, PTER, PTGDS, PTGES2, PTP4A2, PTPN9, PTPRH, PYGB, RAB10, RAB11A, RAB11B, RAB15, RAB5B, RAB5C, RAB6A, RAB7A, RABL6,
RAC1, RAC2, RACK1, RAD23B, RALA, RALB, RAN, RANBP1, RAPGEFL1, RCC2, RDX, REPS1, RHEB, RIGI, RPN1, RPN2, RPS16, RPS2, RPS5, RRAS, RRAS2, RRBP1, RSU1, S100A7, SAR1A,
SARNP, SART3, SCCPDH, SCP2, SEC22B, SEC23A, SEC31A, SEC61A1, SEC61A2, SELENBP1, SEPTIN11, SEPTIN2, SEPTIN7, SEPTIN9, SERBP1, SERPINB1, SERPINB6, SERPINF1, SET, SETD3, SFXN1, SFXN3, SGPL1, SGTA, SH3BGRL2,
SH3GL2, SLC25A1, SLC25A23, SLC25A24, SLC25A3, SLC25A5, SMG1, SNAPIN, SNX1, SNX2, SNX5, SNX9, SORL1, SPTAN1, SPTBN1, SQOR, SQSTM1, SRP14, SRP54, SRP68, SRP72, SRP9, SRPK1, SSRP1, ST13P4,
STAP2, STARD10, STAT1, STAT3, STIP1, STRN3, STX3, STXBP5, SUPT16H, SVIL, TAGLN, TAGLN2, TALDO1, TBC1D4, TFRC, TKFC, TLN1, TMEM109, TMEM33, TMOD2, TMOD3, TMPO, TMSB4X, TNPO1, TP53I3,
TPD52, TPD52L2, TPM3, TPRG1L, TPT1, TRIM23, TRIM28, TRIP12, TSPAN8, TTC39B, TXN2, UBA1, UBE2N, UBE2O, UBQLN1, UBQLN2, UBXN1, UCK2, UNC45A, USO1, VAC14, VAMP8, VCP, VPS35, VPS4A,
VPS51, VSNL1, VTA1, WDR11, WNK1, XPO1, XPO4, XPO5, XPO7, XPOT, ZC3H15, ZER1, ZW10, ZWILCH

Set: LGALS4
lectin, galactoside-binding, soluble, 4. The galectins are a family of beta-galactoside-binding proteins implicated in modulating cell-cell and cell-matrix interactions. The expression of this gene is restricted to small intestine, colon, and rectum, and it is underexpressed in colorectal cancer. [provided by RefSeq, Jul 2008] (NCBI Entrez Gene Database, 3960)
Link: http://www.ncbi.nlm.nih.gov/gene/3960
